Organism: Homo sapiens
Source: Enrichr library Rare Diseases AutoRIF Gene Lists
Set type: genes associated with a disease
Resource: https://amp.pharm.mssm.edu/geneshot/

Genes (106):
CD34, ABCG2, SRMS, BRAF, MSC, PAX8, CAST, BCL2, CD44, DROSHA, SRM, FH, AHR, ABCB1, PTGS2, KIT, CIC, FLCN, PBRM1, RHO, ATM, VIP, MTOR, EGFR, KDR,
CRP, KY, KRAS, BID, TSC2, SETD2, TLE5, AMACR, BAX, PRCC, CXCR4, NPS, RHOA, ITCH, APC, IL10, HEBP1, CASP3, CYP3A4, CCL2, ALK, TFE3, CTLA4, ERBB2, NODAL,
CTNNB1, ASL, PCNA, EGF, FOXP3, REN, SMAD3, POLE, VHL, TSC1, APOL1, ANG, CA9, HIF1A, PDCD1, TP53, WT1, VEGFA, SMARCB1, TG, PTEN, MYC, TERT, CD4, TGFB1,
CCK, NFE2L2, BAP1, CASP8, EFS, BCR, BAD, BIRC5, POR, EPO, MKI67, PTH, PKD1, DICER1, ARC, TFEB, MMP2, CCND1, TNF, SDHB, TYR, PKD2, HMOX1, CDH1, SRC,
GAN, CDKN1A, CD274, HP, HK2, STAT3

Gene list: Kidney cancer
